Organism: Homo sapiens
Source: miEAA, NPInter mature

microRNAs (12):
- hsa-miR-3184-3p
- hsa-miR-326
- hsa-miR-330-3p
- hsa-miR-423-5p
- hsa-miR-432-3p
- hsa-miR-615-3p
- hsa-miR-647
- hsa-miR-744-3p
- hsa-miR-760
- hsa-miR-764
- hsa-miR-892b
- hsa-miR-9-5p

microRNA set: PPDPF
